# 5'-IDP (HMDB03335)

Organism: Homo sapiens
Source: Enrichr library HMDB Metabolites
Set type: enzymes and proteins linked to a metabolite
Resource: http://www.hmdb.ca/downloads

Genes (27):
- CANT1 (calcium activated nucleotidase 1)
- DKFZP761J1915
- ENTPD1 (ectonucleoside triphosphate diphosphohydrolase 1)
- ENTPD3 (ectonucleoside triphosphate diphosphohydrolase 3)
- ENTPD4 (ectonucleoside triphosphate diphosphohydrolase 4)
- ENTPD5 (ectonucleoside triphosphate diphosphohydrolase 5)
- ENTPD8 (ectonucleoside triphosphate diphosphohydrolase 8)
- GCK (glucokinase)
- HK2 (hexokinase 2)
- HK3 (hexokinase 3)
- NME1 (NME/NM23 nucleoside diphosphate kinase 1)
- NME2 (NME/NM23 nucleoside diphosphate kinase 2)
- NME4 (NME/NM23 nucleoside diphosphate kinase 4)
- NME6 (NME/NM23 nucleoside diphosphate kinase 6)
- NME7 (NME/NM23 family member 7)
- PCK1 (phosphoenolpyruvate carboxykinase 1)
- PFKL (phosphofructokinase, liver type)
- PFKM (phosphofructokinase, muscle)
- PFKP (phosphofructokinase, platelet)
- PKLR (pyruvate kinase L/R)
- PKM (pyruvate kinase M1/2)
- SUCLA2 (succinate-CoA ligase ADP-forming subunit beta)
- SUCLG1 (succinate-CoA ligase GDP/ADP-forming subunit alpha)
- SUCLG2 (succinate-CoA ligase GDP-forming subunit beta)
- UCK1 (uridine-cytidine kinase 1)
- UCK2 (uridine-cytidine kinase 2)
- UCKL1 (uridine-cytidine kinase 1 like 1)
